# severe hypotonia-psychomotor developmental delay-strabismus-cardiac septal defect syndrome

Organism: Homo sapiens
Source: GenCC gene-disease validity submissions

Genes (1):
- CCDC174 (coiled-coil domain containing 174): limited (autosomal recessive, Ambry Genetics); limited (autosomal recessive, Labcorp Genetics (formerly Invitae)) PMID:26358778; supportive (autosomal recessive, Orphanet) PMID:26358778

Identifier: MONDO:0014784
